Gene list: Signaling by NOTCH2
Species: Homo sapiens
Database: Harmonizome dataset Reactome Pathways 2014
Link: http://www.reactome.org/PathwayBrowser/#/R-HSA-1980145
Set type: pathway

Genes (32):
ADAM10, APH1A, APH1B, CNTN1, CREB1, DLL1, DLL4, EP300, FCER2, GZMB, HES1, HES5, JAG1, JAG2, MAML1, MAML2, MAML3, MAMLD1, MDK, MIB1, MIB2, NCSTN, NEURL1, NEURL1B, NOTCH2,
PSEN2, PSENEN, RBPJ, RPS27A, UBA52, UBB, UBC
